L-methionine Cycle (GO:0033353)
Homo sapiens, Enrichr library GO Biological Process 2026

Set type: genes annotated to a Gene Ontology biological process
Resource: http://www.geneontology.org/

Genes (9):
ADI1, AHCY, AHCYL1, AHCYL2, APIP, ENOPH1, MRI1, MTAP, MTRR
